Organism: Macaca mulatta
Source: Gene Ontology annotations
Aspect: molecular function
Evidence codes: IEA electronic annotation

Genes annotated directly (3):
- LRRC8A (leucine rich repeat containing 8 VRAC subunit A): enables, IEA
- SLC19A1 (solute carrier family 19 member 1): enables, IEA
- SLC46A2 (solute carrier family 46 member 2): enables, IEA

GO term: cyclic-GMP-AMP transmembrane transporter activity
Enables the transfer of cyclic-GMP-AMP from one side of a membrane to the other.
Identifier: GO:0140360
Parent terms: is a adenine nucleotide transmembrane transporter activity; is a guanine nucleotide transmembrane transporter activity; is a purine ribonucleotide transmembrane transporter activity
